# incomplete mitotic sister chromatid segregation, with chromatin bridge

Organism: Schizosaccharomyces pombe
Source: PomBase single-locus phenotype annotations

A cellular process phenotype in which mitotic sister chromatid segregation stops before completing separation of chromosomes, and partially separated DNA masses are connected by one or more bridges formed of chromatin.

Genes whose perturbation gives this phenotype (10):
- ark1 (aurora kinase): ark1-as3 (amino_acid_mutation, Not assayed or wild type, microscopy) PMID:21540296
- ccq1 (shelterin complex HEAT repeat subunit Ccq1): ccq1+ (wild_type, Knockdown, microscopy) PMID:20709788
- cnd2 (condensin complex non-SMC subunit Cnd2): cnd2-2A-2 (amino_acid_mutation, Not assayed or wild type, microscopy) PMID:21540296; cnd2-2A-3 (amino_acid_mutation, Not assayed or wild type, microscopy) PMID:21540296; cnd2-3E (amino_acid_mutation, Not assayed or wild type, microscopy) PMID:21540296; 3 more
- cut3 (condensin complex SMC subunit Smc4): cut3-477 (amino_acid_mutation, Not assayed or wild type, microscopy) PMID:7957061
- mcl1 (DNA polymerase alpha accessory factor Mcl1): mcl1-1 (partial_amino_acid_deletion, Not assayed or wild type, microscopy) PMID:12455694
- nrm1 (protein nrm1): nrm1delta (deletion, microscopy) PMID:30635289
- res2 (MBF transcription factor complex subunit Res2): res2delta (deletion, microscopy) PMID:30635289
- taz1 (telomere length regulator): taz1delta (deletion, microscopy) PMID:21633354; taz1delta (deletion, microscopy) PMID:20709788
- top3 (DNA topoisomerase III): top3-105 (unknown, Not assayed or wild type, microscopy) PMID:15507118
- yox1 (MBF complex corepressor Yox1): yox1delta (deletion, microscopy) PMID:30635289

Identifier: FYPO:0003970
Synonyms: incomplete mitotic sister chromatid segregation, with chromatin bridge, during vegetative growth
Parent terms: is a incomplete mitotic sister chromatid segregation
